Set: Ovary SKOV-3 BTO:0000948 SKOV3 NCI60
Species: Homo sapiens
Database: Enrichr library ProteomicsDB 2020
Set type: proteins with high abundance in a cell line or tissue by mass spectrometry
Resource: https://www.proteomicsdb.org/

Genes (194):
S100A2 FBXO11 TBX3 PLXNA2 HTRA1 MTX3 SERPINB6 MSRB3 PRDX1 HOMER3 GDA CSTB TRIM36 ITGB8 QPRT ANXA5 CASZ1 DNM1L TTC21B WDFY3 SLC30A6 COMMD5 FAM169A LMTK2 ARHGAP39
NNMT DYNC1I2 FCHO2 FAAP100 BARD1 UGDH TFPI RAB3IP ADAT1 TMOD1 NUTF2 CBR1 AKTIP PHF12 SNX9 DCAF10 LDHA TXNL1 ARHGEF17 AMOTL2 MANSC1 LRRK1 LRIF1 RPS27A ZBTB2
NAP1L4 ZNF618 SULT1A3 KANK2 DUS3L YBX1 TYW5 JMY VCP ANXA4 KDM6A ZFAND3 ASPSCR1 AKR1B1 CSPP1 AHSG HNRNPA1 IFITM3 PCGF5 EPB41L2 CBFA2T2 AP3S1 AKR1D1 IFT20 CPEB4
CES2 ERBB2 REST EIF4H DDX39B FOXO3 YPEL5 CRIP2 EIF5A2 NDEL1 FKBP1A EPB41L1 ZFYVE16 HKDC1 TNRC18 DCLK1 GNE RIPK2 SIX5 USP40 FCER1G C19orf33 TRERF1 S100A16 HNRNPA3
NOSIP VPS26A LARP6 RGL2 ASRGL1 TMSB4X AJUBA PHLDA1 LATS1 PDXK TPD52L1 PURA SRGAP1 AKR1C3 GTF2IRD1 TMSB10 PANK2 S100A4 VPS37C CKB AHNAK2 CBR3 CIRBP SASH1 MEMO1
STARD13 CHCHD5 NEK1 DCAF5 NQO2 RUFY2 AKR1C2 HSPA2 RAI14 PSAT1 SREBF2 WASH6P YWHAB NGEF VPS37A MAP3K2 EPC1 PPP1R1B LYST BCOR PEBP1 NFAT5 POLI TNRC6C EPS8L2
FBXL17 WARS1 SMAD1 BICD1 EVI5 AHDC1 SRSF2 HNRNPUL2 NFIX UBAP1 HEXIM1 PTPRK CAPS GRN WDR54 SIK2 SNX14 GSR PGD TPCN1 S100A6 IMPA2 FHIP1A GRB7 PSMC5
HGD DHRS2 ARHGEF12 CPQ SPIRE1 GSTP1 VPS35 ADAMTS1 RNF7 SMAD5 RANBP3 PHF21A NBR1 ARL6IP4 IL18R1 DYNC1LI2 KLC4 GFPT1 PSAP
